Organism: Homo sapiens
Source: Gene Ontology annotations
Aspect: biological process
Evidence codes: IBA biological aspect of ancestor; IDA direct assay; IEA electronic annotation; IGI genetic interaction; IMP mutant phenotype; NAS non-traceable author statement; TAS traceable author statement

Genes annotated directly (16):
- XRN1 (5'-3' exoribonuclease 1): involved in, NAS PMID:24510189
- EDC4 (enhancer of mRNA decapping 4): involved in, NAS PMID:24510189
- DCP2 (decapping mRNA 2): involved in, NAS PMID:24510189; TAS
- ZFP36 (ZFP36 zinc finger CCCH-type): involved in, IDA PMID:23644599
- PAN2 (poly(A) specific ribonuclease subunit PAN2): involved in, IEA
- DCP1A (decapping mRNA 1A): involved in, NAS PMID:24510189
- RC3H1 (ring finger and CCCH-type domains 1): involved in, IGI with DCP2 PMID:28165457; IBA; IEA
- EDC3 (enhancer of mRNA decapping 3): involved in, NAS PMID:24510189
- DDX6 (DEAD-box helicase 6): involved in, NAS PMID:24510189
- PDE12 (phosphodiesterase 12): involved in, IMP PMID:21245038
- DCPS (decapping enzyme, scavenger): involved in, TAS PMID:12198172; TAS PMID:15383679; TAS PMID:22985415; TAS
- RC3H2 (ring finger and CCCH-type domains 2): involved in, IBA; IEA
- DIS3 (DIS3 exosome endoribonuclease and 3'-5' exoribonuclease): involved in, TAS
- PAN3 (poly(A) specific ribonuclease subunit PAN3): involved in, IEA
- NT5C3B (5'-nucleotidase, cytosolic IIIB): involved in, TAS
- DCP1B (decapping mRNA 1B): involved in, NAS PMID:24510189

Genes annotated directly: involved in, IBA (4):
- CNOT7 (CCR4-NOT transcription complex subunit 7)
- CNOT8 (CCR4-NOT transcription complex subunit 8)
- CNOT1 (CCR4-NOT transcription complex subunit 1)
- PABPN1L (PABPN1 like, cytoplasmic)

Complexes and other annotated entities (2):
- RNA decapping and exonuclease complex, DCP1A variant: involved in, NAS PMID:24510189
- RNA decapping and exonuclease complex, DCP1B variant: involved in, NAS PMID:24510189

Further genes annotated to more specific terms (25):
CNOT6L LSM6 CNOT10 CNOT12 CNOT2 PATL2 LSM1 PATL1 SAMD4A CNOT4 LSM7 SAMD4B CNOT3 NOCT PARN LSM3 LSM4 ZFP36L1 PNLDC1 LSM5 LSM2 CNOT11 CNOT9 ZFP36L2 CNOT6

GO term: nuclear-transcribed mRNA catabolic process, deadenylation-dependent decay
A major pathway of degradation of nuclear-transcribed mRNAs that proceeds through a series of ordered steps that includes poly(A) tail shortening and that can regulate mRNA stability.
Identifier: GO:0000288
Synonyms: deadenylation-dependent mRNA decay; mRNA breakdown, deadenylation-dependent decay; mRNA catabolic process, deadenylation-dependent; mRNA catabolic process, deadenylylation-dependent; mRNA catabolism, deadenylation-dependent; mRNA catabolism, deadenylylation-dependent
Parent terms: is a nuclear-transcribed mRNA catabolic process; is a mRNA destabilization
Child terms with annotated genes: nuclear-transcribed mRNA poly(A) tail shortening (23); deadenylation-dependent decapping of nuclear-transcribed mRNA (18)
